# annulus fibrosus

Organism: Mus musculus
Source: Alliance of Genome Resources curated wild-type expression
Aspect: anatomical structure

Genes expressed here (6):
- Chrdl2 (chordin-like 2): (TS28, RNA in situ) PMID:14660436
- Dscam (DS cell adhesion molecule): (TS24, RNA in situ) PMID:9426258
- Etl4 (enhancer trap locus 4): (TS22, RNA in situ) PMID:22522943; (TS23, RNA in situ) PMID:26678520
- Gdf5 (growth differentiation factor 5): (TS22, RNA in situ) PMID:21278629
- Sox9 (SRY (sex determining region Y)-box 9): (TS22, immunohistochemistry) PMID:16678811; (TS23, immunohistochemistry) PMID:16678811
- Trpv4 (transient receptor potential cation channel, subfamily V, member 4): (TS28, knock-in reporter) PMID:33620083; (TS28, RT-PCR) PMID:33620083; 2 more

Further genes annotated to more specific terms (1):
Cdh2

Identifier: EMAPA:32670
Parent terms: part of intervertebral disc
Child terms with annotated genes: C2 annulus fibrosus (1); C3 annulus fibrosus (1); C4 annulus fibrosus (1); C5 annulus fibrosus (1); C6 annulus fibrosus (1); C7 annulus fibrosus (1); T1 annulus fibrosus (1); T2 annulus fibrosus (1); T3 annulus fibrosus (1); T4 annulus fibrosus (1); T5 annulus fibrosus (1); T6 annulus fibrosus (1); T7 annulus fibrosus (1); T8 annulus fibrosus (1); T9 annulus fibrosus (1); T10 annulus fibrosus (1); T11 annulus fibrosus (1); T12 annulus fibrosus (1); T13 annulus fibrosus (1)
